# abnormal aortic arch development

Organism: Mus musculus
Source: Mouse Genome Informatics, Mammalian Phenotype annotations of single-gene genotypes

anomaly in the process of forming the convex portion of the aorta between the ascending and descending parts of the aorta; including formation of the brachiocephalic trunk, the left common carotid artery, and the left subclavian artery; the brachiocephalic trunk further splits to form the right subclavian artery and the right common carotid artery

Genes whose perturbation gives this phenotype (2):
- Tfap2a (transcription factor AP-2, alpha): Tfap2a<tm1Hsv>/Tfap2a<tm1Hsv> PMID:11744375; Tfap2a<tm1.1Hsv>/Tfap2a<tm1.1Hsv> PMID:11744375
- Paxip1 (PAX interacting (with transcription-activation domain) protein 1): Paxip1<L5Jcs4>/Paxip1<L5Jcs4> PMID:18710940

Identifier: MP:0010241
Synonyms: abnormal arch of aorta development
Parent terms: is a abnormal artery development; is a abnormal aortic arch morphology
